Primary Myelofibrosis
Homo sapiens, DisGeNET, all sources

UMLS: C0001815
Class: Neoplastic Process

Score 0.3 or more (6):
- JAK2 (Janus kinase 2)
- MPL (MPL proto-oncogene, thrombopoietin receptor)
- CALR (calreticulin)
- TET2 (tet methylcytosine dioxygenase 2)
- SH2B3 (SH2B adaptor protein 3)
- EZH2 (enhancer of zeste 2 polycomb repressive complex 2 subunit)

Score 0.1 to 0.3 (19):
- GATA1 (GATA binding protein 1)
- MYB (MYB proto-oncogene, transcription factor)
- NCOR2 (nuclear receptor corepressor 2)
- TP53 (tumor protein p53)
- NBEAL2 (neurobeachin like 2)
- MPIG6B (megakaryocyte and platelet inhibitory receptor G6b)
- ABL1 (ABL proto-oncogene 1, non-receptor tyrosine kinase)
- BCR (BCR activator of RhoGEF and GTPase)
- CD34 (CD34 molecule)
- JAK1 (Janus kinase 1)
- SRSF2 (serine and arginine rich splicing factor 2)
- SOAT1 (sterol O-acyltransferase 1)
- SRC (SRC proto-oncogene, non-receptor tyrosine kinase)
- STAT5A (signal transducer and activator of transcription 5A)
- TBXAS1 (thromboxane A synthase 1)
- TGFB1 (transforming growth factor beta 1)
- THPO (thrombopoietin)
- GFI1B (growth factor independent 1B transcriptional repressor)
- ASXL1 (ASXL transcriptional regulator 1)

Score below 0.1, mostly text-mined (257):
STAT5B, IDH1, IDH2, CXCR4, CD177, EPO, PRB1, CXCL12, HMGA2, FN1, CXCL8, KIT, TNFRSF11B, PDGFRA, STAT3, LINC01152, AKT1, ATN1, FGF2, IFNA1, IFNA13, MVD, VEGFA, VPS45, SF3B1,
DERL1, RUNX1, CSF3, FGFR1, FLT3, GLI1, IFNA2, PDGFRB, AURKA, TAC1, TNF, MMRN1, ALB, CD47, CDKN2A, CSF3R, CCN2, CTNNB1, DNMT3A, ETV6, FGF3, FKBP4, FKBP5, FLT1, NR3C1,
IFNG, IL1A, IL1B, IL6, IRAK1, LGALS3, LOX, NRAS, PIK3CA, PIK3CB, PIK3CD, PIK3CG, MAPK3, RARB, SCT, U2AF1, WNT1, WT1, SOCS3, NOG, HDAC9, SETBP1, LEF1, FXYD5, INTS2,
MIR34A, H3P10, ACTB, ALPI, ALPP, ERGIC1, XIAP, STS, BAK1, BAX, BCL2, BCL2L2, BID, BMP1, BMP6, BMP7, BNIP3, BRCA2, BTF3P11, CA2, SLC25A20, CALB2, CAT, CBL, CD9,
CD14, CD63, CDKN2B, CEACAM5, CHI3L1, CHIT1, CRP, CSF1R, CUX1, ACE, DNMT1, EDA, ELN, ENG, EPOR, FCGR2A, MTOR, FZD2, G6PD, GABPA, GLS, HIF1A, HMGA1, HP, HPGD,
HSPB1, HSPB2, IAPP, IFI27, IGF2, CCN1, IL1RN, IL2RA, IL3, CXCR1, CXCR2, ITGA9, ITGB2, JARID2, JUN, KRT7, LDHA, LDHB, LEP, LEPR, LGALS1, LIG3, LIG4, MCAM, MMP8,
MMP13, MMP14, MYC, GADD45B, CEACAM6, NFE2, NFE2L2, NOS2, NOS3, NPM1, NR4A2, PAEP, PDGFB, PLK1, PPARG, PRG2, MAPK1, MAPK8, PTH, PTHLH, PTK2, RARS1, RET, RPS14, S100A8,
S100A9, S100A12, SELP, SLCO2A1, SNRPF, SOD2, SPARC, SPP1, STAT1, PRDX2, TGFBR1, TGFBR2, THBD, THBS1, THBS2, THRB, THY1, TLR4, TNFRSF1B, TPO, CRISP2, TRPC4, TYK2, TYROBP, VDR,
ZMYM2, SHOC2, CLLS2, CNTNAP1, ENC1, CD164, DLK1, IL18R1, PROM1, HSPB3, MYOM2, SOCS6, ABI1, HDAC6, HMGXB4, EBI3, GDF11, STUB1, MRPL28, SUB1, CEP43, NRM, HMGXB3, INTS1, SGSM3,
NXT1, PYCARD, TBK1, AGGF1, KIDINS220, STIM2, CIP2A, INTS3, BORA, HDAC11, FIP1L1, PRSS27, MAGT1, SPZ1, BMF, FREM1, ZFPM1, PAOX, PRSS55, TSLIG1, MIR127, MIR140, MIR143, MIR155, MIR382,
MIR146B, MIR494, MIR543, MIR4319, BCL2L2-PABPN1, RN7SL263P, H3P9
